# olfactory bulb development

Organism: Danio rerio
Source: Gene Ontology annotations
Aspect: biological process
Evidence codes: IEA electronic annotation; IMP mutant phenotype; ISS sequence or structural similarity

The progression of the olfactory bulb over time from its initial formation until its mature state. The olfactory bulb coordinates neuronal signaling involved in the perception of smell. It receives input from the sensory neurons and outputs to the olfactory cortex.

Genes annotated directly (8):
- neurog1 (neurogenin 1): acts upstream of or within, IMP PMID:21965609
- ptprsa (protein tyrosine phosphatase receptor type Sa): acts upstream of or within, IMP PMID:21812780
- agtpbp1 (ATP/GTP binding carboxypeptidase 1): involved in, ISS
- sall3b (spalt-like transcription factor 3b): involved in, IEA
- sall1a (spalt-like transcription factor 1a): involved in, IEA
- paqr5b (progestin and adipoQ receptor family member Vb): acts upstream of or within, IMP PMID:39420013
- anos1a (anosmin 1a): acts upstream of or within, IMP PMID:19464344
- msi2b (musashi RNA-binding protein 2b): acts upstream of or within, IMP PMID:24420905

Identifier: GO:0021772
Parent terms: is a animal gross anatomical part developmental process; part of olfactory lobe development
